Organism: Homo sapiens
Source: Enrichr library GeDiPNet 2023
Set type: genes associated with a disease
Resource: http://gedipnet.bicnirrh.res.in/

Genes (41):
- PDGFRA (platelet derived growth factor receptor alpha)
- ATXN2 (ataxin 2)
- CSF1R (colony stimulating factor 1 receptor)
- SH2B3 (SH2B adaptor protein 3)
- BCR (BCR activator of RhoGEF and GTPase)
- ATRIP (ATR interacting protein)
- CALR (calreticulin)
- KIT (KIT proto-oncogene, receptor tyrosine kinase)
- TERT (telomerase reverse transcriptase)
- ZMYM2 (zinc finger MYM-type containing 2)
- CENPE (centromere protein E)
- CDT1 (chromatin licensing and DNA replication factor 1)
- GSKIP (GSK3B interacting protein)
- GMNN (geminin DNA replication inhibitor)
- ORC6 (origin recognition complex subunit 6)
- ATR (ATR checkpoint kinase)
- ORC1 (origin recognition complex subunit 1)
- MECOM (MDS1 and EVI1 complex locus)
- CENPF (centromere protein F)
- ATG2B (autophagy related 2B)
- MPL (MPL proto-oncogene, thrombopoietin receptor)
- FGFR1OP2 (FGFR1 oncogene partner 2)
- TRAIP (TRAF interacting protein)
- WDR4 (WDR4 tRNA N7-guanosine methyltransferase non-catalytic subunit)
- FGFR3 (fibroblast growth factor receptor 3)
- THPO (thrombopoietin)
- JAK2 (Janus kinase 2)
- RUNX1 (RUNX family transcription factor 1)
- ABL1 (ABL proto-oncogene 1, non-receptor tyrosine kinase)
- XRCC4 (X-ray repair cross complementing 4)
- LIG4 (DNA ligase 4)
- GATA1 (GATA binding protein 1)
- IGF1 (insulin like growth factor 1)
- TP53 (tumor protein p53)
- PCNT (pericentrin)
- ORC4 (origin recognition complex subunit 4)
- PDGFRB (platelet derived growth factor receptor beta)
- CDC6 (cell division cycle 6)
- JAK3 (Janus kinase 3)
- FGFR1 (fibroblast growth factor receptor 1)
- GATA2 (GATA binding protein 2)

Gene list: Myeloproliferative Disorder
